Osteichthyes
Rattus norvegicus, miEAA, MirGeneDB node locus precursor

microRNAs (2):
rno-mir-489 rno-mir-187
